microRNA set: MMP11
Species: Homo sapiens
Database: miEAA, NPInter mature

microRNAs (19):
hsa-miR-1197, hsa-miR-1207-3p, hsa-miR-125a-3p, hsa-miR-125b-1-3p, hsa-miR-1909-3p, hsa-miR-296-3p, hsa-miR-3065-3p, hsa-miR-3120-3p, hsa-miR-3125, hsa-miR-3194-5p, hsa-miR-331-3p, hsa-miR-342-3p, hsa-miR-361-3p, hsa-miR-4271, hsa-miR-4297, hsa-miR-4319, hsa-miR-508-3p, hsa-miR-544b, hsa-miR-671-3p
